ileal mucosa
Homo sapiens, Harmonizome dataset TISSUES Text-mining Tissue Protein Expression Evidence Scores

Set type: tissue
Association: protein-tissue associations from automated text-mining of biomedical literature
Measurement: association by text-mining

Genes (144):
CBLIF NTS LCT FAM3C ADGRG4 PYY GCG FABP6 NOD2 SLC51B REG3A OCLN BBS2 SLC10A2 CEACAM6 SLC51A ODC1 TBCC SST PLA2G1B OR51E1 TJP1 TNF CD79A HMGB1
ALPG ALPL ALPP GRP PLB1 MPO ATP5MC2 MUC6 ATP5MC1 GPX2 TCN2 FDCSP ATP5MC3 SLC39A1 CLDN1 PDIA4 UBE4A IL1B ATG16L1 RDH11 CALCOCO2 GAST DEFA6 PTGS2 SLC6A14
SLC26A3 CSN1S1 MTX1 NKX2-3 REG3G TLR4 CLDN7 IL6 SERPINA10 SLC30A5 CFTR SPOCK1 NSL1 BAX MUC5B PLA2G5 PROKR1 IGF1 KCP XPC HTR3A LAP3 G0S2 OR6B2 INS
TREH FGF19 PCNA SLC5A1 CD4 GANAB MLN NR1H4 TAC1 TJP3 VIP SLC39A4 UBD NHERF1 IRGM DUOX2 CALCB SLC30A4 TBX21 RBP1 ICAM2 MUC1 STAT4 TPRG1L DEFA5
MUC4 PSENEN IFITM3 CREG1 TNFAIP6 TLR2 SLC34A2 PNN CANX CASP3 GANC MYLK CHRFAM7A CUBN MED28 IFNB1 SI MUC2 MUC7 LYZ TLR5 PDZK1 SLC26A6 PPP1R15A LTB
SOD2 PRSS8 PTPRN2 FANCA ST8SIA2 CD28 NOS2 MYLK3 SCNN1B UGT2B4 HSPB8 SERPINC1 HSPA1B ICAM3 SLC30A1 ITGAL XPNPEP1 TNFAIP3 ITGB2
